Set: Helminthiasis
Species: Homo sapiens
Database: Enrichr library Rare Diseases AutoRIF Gene Lists
Set type: genes associated with a disease
Resource: https://amp.pharm.mssm.edu/geneshot/

Genes (103):
- CD14 (CD14 molecule)
- PCNA (proliferating cell nuclear antigen)
- TANK (TRAF family member associated NFKB activator)
- MAL (mal, T cell differentiation protein (MAL blood group))
- SRI (sorcin)
- PERP (p53 apoptosis effector related to PMP22)
- CD19 (CD19 molecule)
- IL4 (interleukin 4)
- APC (APC regulator of Wnt signaling pathway)
- CASP3 (caspase 3)
- STAT6 (signal transducer and activator of transcription 6)
- CA2 (carbonic anhydrase 2)
- CD4 (CD4 molecule)
- F3 (coagulation factor III, tissue factor)
- INHA (inhibin subunit alpha)
- FST (follistatin)
- STAR (steroidogenic acute regulatory protein)
- CD40 (CD40 molecule)
- PAM (peptidylglycine alpha-amidating monooxygenase)
- MARCO (macrophage receptor with collagenous structure)
- F2 (coagulation factor II, thrombin)
- APP (amyloid beta precursor protein)
- BAX (BCL2 associated X, apoptosis regulator)
- SMAD2 (SMAD family member 2)
- IL17C (interleukin 17C)
- TLE5 (TLE family member 5, transcriptional modulator)
- FES (FES proto-oncogene, tyrosine kinase)
- IL13 (interleukin 13)
- CEL (carboxyl ester lipase)
- C2 (complement C2)
- CRP (C-reactive protein)
- ARG1 (arginase 1)
- IFNG (interferon gamma)
- CD68 (CD68 molecule)
- TLR4 (toll like receptor 4)
- DAO (D-amino acid oxidase)
- MYD88 (MYD88 innate immune signal transduction adaptor)
- MIF (macrophage migration inhibitory factor)
- F5 (coagulation factor V)
- TGFB1 (transforming growth factor beta 1)
- POLE (DNA polymerase epsilon, catalytic subunit)
- CD86 (CD86 molecule)
- TPM3 (tropomyosin 3)
- PALM (paralemmin)
- MSC (musculin)
- GAN (gigaxonin)
- VIP (vasoactive intestinal peptide)
- RHO (rhodopsin)
- ADA (adenosine deaminase)
- HP (haptoglobin)
- IL33 (interleukin 33)
- IL10 (interleukin 10)
- GAL (galanin and GMAP prepropeptide)
- SACS (sacsin molecular chaperone)
- BAD (BCL2 associated agonist of cell death)
- NONO (non-POU domain containing octamer binding)
- TLR2 (toll like receptor 2)
- GATA3 (GATA binding protein 3)
- ARC (activity regulated cytoskeleton associated protein)
- ANG (angiogenin)
- TG (thyroglobulin)
- REN (renin)
- MIP (major intrinsic protein of lens fiber)
- AGA (aspartylglucosaminidase)
- TES (testin LIM domain protein)
- ITCH (itchy E3 ubiquitin protein ligase)
- TNF (tumor necrosis factor)
- KY (kyphoscoliosis peptidase)
- C3 (complement C3)
- ASL (argininosuccinate lyase)
- GAPDH (glyceraldehyde-3-phosphate dehydrogenase)
- PARVA (parvin alpha)
- ALB (albumin)
- CAD (carbamoyl-phosphate synthetase 2, aspartate transcarbamylase, and dihydroorotase)
- PDCD1 (programmed cell death 1)
- MUSK (muscle associated receptor tyrosine kinase)
- INS (insulin)
- CHAD (chondroadherin)
- NOS2 (nitric oxide synthase 2)
- TST (thiosulfate sulfurtransferase)
- AHR (aryl hydrocarbon receptor)
- CD28 (CD28 molecule)
- IL6 (interleukin 6)
- MLN (motilin)
- FAS (Fas cell surface death receptor)
- PDF (peptide deformylase, mitochondrial)
- FOXP3 (forkhead box P3)
- POR (cytochrome p450 oxidoreductase)
- IL17A (interleukin 17A)
- MCAM (melanoma cell adhesion molecule)
- BID (BH3 interacting domain death agonist)
- BCR (BCR activator of RhoGEF and GTPase)
- STRADA (STE20 related adaptor alpha)
- KIT (KIT proto-oncogene, receptor tyrosine kinase)
- RAN (RAN, member RAS oncogene family)
- NPS (neuropeptide S)
- STH (saitohin)
- PGP (phosphoglycolate phosphatase)
- PTGS2 (prostaglandin-endoperoxide synthase 2)
- IL5 (interleukin 5)
- CIC (capicua transcriptional repressor)
- CD80 (CD80 molecule)
- ICOS (inducible T cell costimulator)
